GO term: glycerophosphodiester phosphodiesterase activity
Species: Canis lupus familiaris
Database: Gene Ontology annotations
Description: Catalysis of the reaction: a glycerophosphodiester + H2O = an alcohol + sn-glycerol 3-phosphate.
Identifier: GO:0008889
Parent terms: is a phosphoric diester hydrolase activity
Aspect: molecular function
Evidence codes: IBA biological aspect of ancestor; IEA electronic annotation

Genes annotated directly: enables, IBA; IEA (4):
- GDPD4 (glycerophosphodiester phosphodiesterase domain containing 4)
- ENPP6 (ectonucleotide pyrophosphatase/phosphodiesterase 6)
- A0A8I3N6R7
- GDE1 (glycerophosphodiester phosphodiesterase 1)

Genes annotated directly: enables, IEA (5):
GDPD1, GDPD2, GDPD3, GDPD5, GPCPD1
